Organism: Rattus norvegicus
Source: Enrichr library MoTrPAC 2023
Set type: genes responding to endurance training in rat tissues
Resource: https://motrpac-data.org/

Up-regulated or higher (9):
Hoxa3, Akr1b10, Npy, AABR07051716.1, Gga2, Smarcb1, Rpl39l1, LOC108348081, Katnal1

Gene list: T61-Colon Male 1W
